Organism: Danio rerio
Source: Alliance of Genome Resources curated wild-type expression
Aspect: zebrafish anatomy

Genes expressed here (17):
- alpl (alkaline phosphatase, biomineralization associated): (Juvenile:Days 45-89, RT-PCR) PMID:38754570; (Juvenile:Days 30-44, RT-PCR) PMID:38754570; 2 more
- asb15b (ankyrin repeat and SOCS box containing 15b): (Adult, RT-PCR) PMID:38754570
- bglap: (Adult, RT-PCR) PMID:41463443
- bmp2b: (Adult, RT-PCR) PMID:41463443
- bmp6: (Adult, RT-PCR) PMID:41463443; (Juvenile:Days 30-44, RT-PCR) PMID:38754570; 3 more
- cd81b (CD81 molecule b): (Juvenile:Days 45-89, RNA in situ) PMID:39741296
- clec3ba (C-type lectin domain family 3, member Ba): (Juvenile:Days 45-89, RNA in situ) PMID:39741296
- clec3bb (C-type lectin domain family 3, member Bb): (Juvenile:Days 45-89, RNA in situ) PMID:39741296
- col1a1a (collagen, type I, alpha 1a): (Larval:Days 21-29, RT-PCR) PMID:38754570; (Juvenile:Days 30-44, RT-PCR) PMID:38754570; 2 more
- col2a1a (collagen, type II, alpha 1a): (Adult, RT-PCR) PMID:41463443
- ctsk (cathepsin K): (Adult, RT-PCR) PMID:41463443
- omd (osteomodulin): (Adult, RT-PCR) PMID:41463443
- runx2b (RUNX family transcription factor 2b): (Larval:Days 21-29, RT-PCR) PMID:38754570; (Juvenile:Days 45-89, RT-PCR) PMID:38754570; 3 more
- scxa (scleraxis bHLH transcription factor a): (Larval:Days 21-29, RNA in situ) PMID:31100023
- smad1 (SMAD family member 1): (Larval:Days 14-20, RT-PCR) PMID:38754570; (Larval:Days 21-29, RT-PCR) PMID:38754570; 2 more
- sox6 (SRY-box transcription factor 6): (Larval:Days 14-20, RT-PCR) PMID:38754570; (Juvenile:Days 30-44, RT-PCR) PMID:38754570; 2 more
- sp7 (Sp7 transcription factor): (Juvenile:Days 30-44, RT-PCR) PMID:38754570; (Larval:Days 14-20, RT-PCR) PMID:38754570; 4 more

Structure: intermuscular bone
Axial bone which is a segmental ossification that forms in the myoseptum; found in teleosts fishes only.
Identifier: ZFA:0000526
Synonyms: intermuscular bones
Parent terms: is a endochondral bone; part of postcranial axial skeleton
